# coloboma

Organism: Homo sapiens
Source: Rat Genome Database disease ontology annotations
Evidence codes: EXP inferred from experiment; IAGP association of genotype and phenotype; ISS sequence or structural similarity

An eye disease characterized by missing pieces of tissue in structures that form the eye, such as the iris, retina, choroid or optic disc.

Genes annotated directly (44):
- ABCB6 (ATP binding cassette subfamily B member 6 (LAN blood group)): IAGP from ClinVar PMID:25741868
- ACTB (actin beta): EXP from CTD PMID:22366783
- ACTG1 (actin gamma 1): EXP from CTD PMID:22366783
- ALDH7A1 (aldehyde dehydrogenase 7 family member A1): EXP from CTD PMID:25004007
- ANKRD11 (ankyrin repeat domain 11): IAGP from ClinVar; IAGP from ClinVar PMID:21782149
- BCKDK (branched chain keto acid dehydrogenase kinase): IAGP from ClinVar PMID:25741868
- BFSP1 (beaded filament structural protein 1): IAGP from ClinVar; IAGP from ClinVar PMID:28492532
- C2CD3 (C2 domain containing 3 centriole elongation regulator): IAGP from ClinVar PMID:25741868
- CAPN15 (calpain 15): IAGP from ClinVar PMID:25741868
- CDK5RAP2 (CDK5 regulatory subunit associated protein 2): IAGP from ClinVar PMID:28492532
- CHAMP1 (chromosome alignment maintaining phosphoprotein 1): IAGP from ClinVar PMID:23020937
- CHD7 (chromodomain helicase DNA binding protein 7): IAGP from ClinVar; IAGP from ClinVar PMID:15300250; IAGP from ClinVar PMID:16155193; 4 more
- CHRNB2 (cholinergic receptor nicotinic beta 2 subunit): IAGP from ClinVar PMID:26467025
- CYP1B1 (cytochrome P450 family 1 subfamily B member 1): IAGP from ClinVar PMID:10655546; IAGP from ClinVar PMID:11558822; IAGP from ClinVar PMID:17591938
- EP300 (EP300 lysine acetyltransferase): IAGP from ClinVar PMID:25741868; IAGP from ClinVar PMID:28492532
- FZD5 (frizzled class receptor 5): IAGP from ClinVar PMID:25741868
- GLI3 (GLI family zinc finger 3): IAGP from ClinVar PMID:25741868
- KIF1A (kinesin family member 1A): IAGP from ClinVar PMID:25741868
- KMT2D (lysine methyltransferase 2D): IAGP from ClinVar; IAGP from ClinVar PMID:25741868
- LAMB1 (laminin subunit beta 1): EXP from CTD PMID:18809619
- LRP4 (LDL receptor related protein 4): IAGP from ClinVar PMID:25741868
- MAB21L2 (mab-21 like 2): IAGP PMID:25719200
- MAU2 (MAU2 sister chromatid cohesion factor): IAGP from ClinVar PMID:25741868
- MAZ (MYC associated zinc finger protein): IAGP from ClinVar PMID:25741868
- NF2 (NF2, moesin-ezrin-radixin like (MERLIN) tumor suppressor): ISS from MouseDO
- PAX2 (paired box 2): IAGP from ClinVar PMID:25741868
- PAX6 (paired box 6): EXP from CTD; IAGP from ClinVar PMID:10234503; IAGP from ClinVar PMID:14744876; 2 more
- PTEN (phosphatase and tensin homolog): IAGP from ClinVar PMID:25741868
- PTPN11 (protein tyrosine phosphatase non-receptor type 11): IAGP from ClinVar PMID:11992261
- PUF60 (poly(U) binding splicing factor 60): IAGP from ClinVar PMID:18059478; IAGP from ClinVar PMID:25741868
- RARB (retinoic acid receptor beta): IAGP from ClinVar PMID:25741868
- RBP4 (retinol binding protein 4): IAGP from ClinVar PMID:25741868
- SALL2 (spalt like transcription factor 2): EXP from CTD; IAGP from ClinVar; IAGP from OMIM; 2 more
- SCN4A (sodium voltage-gated channel alpha subunit 4): IAGP from ClinVar PMID:1310898
- SCNN1B (sodium channel epithelial 1 subunit beta): IAGP from ClinVar PMID:25741868
- SHANK3 (SH3 and multiple ankyrin repeat domains 3): IAGP from ClinVar PMID:25188300
- SIN3B (SIN3 transcription regulator family member B): IAGP from ClinVar PMID:25741868
- SLBP (stem-loop histone mRNA binding protein): EXP from CTD PMID:30695021
- SLC16A12 (solute carrier family 16 member 12): IAGP from ClinVar PMID:25741868
- SLC19A2 (solute carrier family 19 member 2): IAGP from ClinVar PMID:19643445
- TFAP2A (transcription factor AP-2 alpha): IAGP from ClinVar PMID:21204207
- TMEM67 (transmembrane protein 67): IAGP from ClinVar PMID:19466712; IAGP PMID:29146704
- UBE3B (ubiquitin protein ligase E3B): IAGP from ClinVar PMID:25741868
- WDR37 (WD repeat domain 37): IAGP from ClinVar PMID:25741868

Genes annotated directly: IAGP from ClinVar (14):
- ASH1L (ASH1 like histone lysine methyltransferase)
- MYH10 (myosin heavy chain 10)
- SHOC2 (SHOC2 leucine rich repeat scaffold protein)
- TBX1 (T-box transcription factor 1)
- YAP1 (Yes1 associated transcriptional regulator)
- TCF4 (transcription factor 4)
- SMO (smoothened, frizzled class receptor)
- CHD4 (chromodomain helicase DNA binding protein 4)
- CTCF (CCCTC-binding factor)
- CDON (cell adhesion associated, oncogene regulated)
- HNRNPU (heterogeneous nuclear ribonucleoprotein U)
- NIPBL (NIPBL cohesin loading factor)
- HHAT (hedgehog acyltransferase)
- AFF4 (ALF transcription elongation factor 4)

Further genes annotated to more specific terms (34):
CC2D2A, RPGRIP1L, SHH, IGBP1, NHEJ1, VSX2, PPP2R5C, NMNAT1, GDF3, CDH11, COL3A1, NOTCH1, ZDBF2, MMACHC, SATB2, OFD1, GDF6, MIR204, STAG2, PIGL, TENM3, FREM1, PRR12, WDR45, BCOR,
AHI1, SMAD4, DYNC1H1, SEMA3E, SRD5A3, C12orf57, STRA6, MITF, NOTCH2

Identifier: DOID:12270
Synonyms: agenesis of macula; COI; coloboma of eye; coloboma of iris, choroid, and retina; colobomas; congenital ocular coloboma
Parent terms: is a Eye Abnormalities
Child terms with annotated genes: Kahrizi syndrome (1); Baraitser-Winter syndrome (2); corpus callosum agenesis-intellectual disability-coloboma-micrognathia syndrome (1); renal coloboma syndrome (1); uveal coloboma-cleft lip and palate-intellectual disability (1); COACH syndrome (5); Temtamy syndrome (1); syndromic microphthalmia 14 (1); CHIME syndrome (1); coloboma of optic nerve (2); COLOBOMA, OSTEOPETROSIS, MICROPHTHALMIA, MACROCEPHALY, ALBINISM, AND DEAFNESS (1); RETINAL DYSTROPHY AND IRIS COLOBOMA WITH OR WITHOUT CONGENITAL CATARACT (1); IRIS COLOBOMA (18); Retinal Dystrophy, Iris Coloboma, and Comedogenic Acne Syndrome (1); Isolated Microphthalmia with Coloboma (12); Marles Greenberg Persaud Syndrome (1); Microphthalmia, Cataracts, and Iris Abnormalities (2); Hittner Hirsch Kreh Syndrome (3); Hereditary Macular Coloboma (1); Microphthalmia and Mental Deficiency (2); Hypospadias, Hypertelorism, Upper Lid Coloboma, and Mixed-Type Hearing Loss (1); Nasopalpebral Lipoma Coloboma Syndrome (1); CEREBRAL-CEREBELLAR-COLOBOMA SYNDROME, X-LINKED (1)
